Organism: Homo sapiens
Source: Orphanet rare diseases and associated genes

Associated genes (1):
- SLC5A2 (solute carrier family 5 member 2): disease-causing germline mutation(s), PMID:14614622 PMID:21165652 PMID:24255686

Disease: Familial renal glucosuria
A rare, genetic, glucose transport disorder characterized by the presence of persistent isolated glucosuria in the absence of both proximal tubular dysfunction and hyperglycemia. The disorder is benign in the majority of cases although it may occasionally manifest with polyuria, enuresis, a mild growth and pubertal maturation delay, hypercalciuria, aminoaciduria and, in severe cases, increased incidence of urinary infections and episodic dehydration and ketosis during pregnancy and starvation.
Identifier: ORPHA:69076
Parent terms: is a Glucose transport disorder; is a Nephropathy secondary to a storage or other metabolic disease
